Disease: glomus tumor
Species: Rattus norvegicus
Database: Rat Genome Database disease ontology annotations
Description: A hemangiopericytic tumor that is a mesenchymal neoplasm composed of cells that closely resemble the modified smooth muscle cells of the normal glomus body.
Identifier: DOID:2431
Synonyms: Glomangioma; Glomangiomas; glomus neoplasm; Glomus Tumors; glomus tumour
Parent terms: is a hemangiopericytic tumor; is a Vascular Tissue Neoplasms
Child terms with annotated genes: glomangioma (1)
Evidence codes: ISO sequence orthology

Genes annotated directly (1):
- Glmn (glomulin, FKBP associated protein): ISO PMID:11845407
